# biogenic amine biosynthetic process

Organism: Macaca mulatta
Source: Gene Ontology annotations
Aspect: biological process
Evidence codes: IEA electronic annotation

The chemical reactions and pathways occurring at the level of individual cells resulting in the formation of any of a group of naturally occurring, biologically active amines, such as norepinephrine, histamine, and serotonin, many of which act as neurotransmitters.

Genes annotated directly (2):
- HDC (histidine decarboxylase): involved in, IEA
- DDC (dopa decarboxylase): involved in, IEA

Further genes annotated to more specific terms (22):
A0A1D5QW44, A0A5F8AC01, AMD1, AZIN1, AZIN2, DAO, DBH, GCH1, INSM1, LOC705256, METTL13, MTG1, OAZ1, OAZ2, ODC1, PNMT, PRG3, SAT1, SMS, SRM, TGFB2, TH

Identifier: GO:0042401
Synonyms: biogenic amine anabolism; biogenic amine biosynthesis; biogenic amine formation; biogenic amine synthesis; cellular biogenic amine biosynthetic process
Parent terms: is a biogenic amine metabolic process; is a amine biosynthetic process
Child terms with annotated genes: histamine biosynthetic process (2); polyamine biosynthetic process (14); catecholamine biosynthetic process (8)
